hsa-miR-27b
Homo sapiens, Harmonizome dataset TargetScan Predicted Conserved microRNA Targets

Link: http://www.targetscan.org/cgi-bin/targetscan/vert_70/targetscan.cgi?mirg=hsa-miR-27b
Set type: microRNA
Association: target gene-microRNA associations predicted using conserved miRNA seed sequences
Measurement: association by computational motif search

Genes (1200):
KCNA4, SFRP1, CKAP4, FAM193B, NRK, EPB41L4A, ERICH3, KCNK2, GABRP, TRIM23, MMD, TNRC18, PSMA1, CCNK, TSC1, GATC, GALNT5, SLFN5, SUCO, NABP1, GORASP1, GCC2, RGPD4, RGPD8, PPARG,
CSRP2, GRB2, COG7, CDS1, CEP135, FAM217B, ADORA2B, GOLM1, EDRF1, PDK4, TMUB1, INPP1, AQP11, PLCL2, FBXO45, TMBIM6, ITSN2, CIPC, DNAJC13, ZHX1, PTGDR, LPAR6, SEMA7A, KCTD8, HOXB8,
APPBP2, SSH1, ANKRD40, MTURN, SBF2, WSB1, PTGER3, REPS1, ZNF800, CRACDL, KITLG, SLC25A16, CTH, STYK1, PRKCB, BLTP1, FAM133B, FASTKD5, PELI2, HOXA10, SLC35F1, NCOA7, YWHAQ, ZNF80, CDH11,
PALM2AKAP2, ABHD17C, ARFGEF1, ASAH1, LIMK1, CACNA2D3, NR2F6, NR2F2, CREB1, PARD6B, RPS6KA5, CA10, SFXN4, SFXN2, PLCH1, KCNJ1, CCDC149, PDIA5, ZMAT3, TXLNG, TFPI, VIP, CCNG1, PTCHD1, LIN28B,
ZMYM4, PDS5B, HOXA13, RAPGEF2, NR5A2, ZC3H12D, RPGRIP1L, MATN3, DNAJC27, UAP1, NPEPPS, PSEN1, EYA1, PHB1, MAP2K4, CAND1, LONRF1, PLK2, RGPD3, FBXW7, ASPH, CACNA1A, DCUN1D4, MARCHF5, SRP19,
HORMAD2, SLC16A10, EGFR, USP25, NETO1, SLC6A1, NDUFS4, SORL1, SHC4, GCA, VAT1L, NEDD4, RSBN1L, GCNT2, BCL3, PAQR9, GNS, FCRL1, PDHX, RGS17, TMCC1, NEK6, CCNJ, DKK2, GRM5,
CDR2, BMP3, PNKD, GFPT2, FAM184A, SLC30A7, MTSS2, HINT3, BBX, NEURL4, TMPRSS7, ACTA2, SPRY2, PIP5K1B, SLC7A11, FLRT3, TXN2, TAPT1, GRIA4, TRAPPC8, GLTP, RELN, PKIA, HEG1, COL21A1,
INSR, PEDS1-UBE2V1, STAB2, B4GALT3, TOMM40L, SYNRG, NECAP2, GOSR2, SNAP25, UBE2V1, CNN3, RIPOR2, BACE1, C1orf52, ST14, RCOR3, SIX1, SRL, MICAL3, LPCAT1, RGS6, WNK3, ISL1, NREP, POM121,
KDM7A, SPTLC2, PAIP2, MAP3K4, ABCA1, TLK2, PAX9, POM121C, PDE6D, RS1, FAM78A, TAB3, CNOT7, CYP39A1, PANK1, OPA1, UNKL, AFF4, PDPN, ABL2, SCAF11, ENDOU, FOXP2, MEPCE, NAP1L2,
FZD3, MIR1915HG, RNF141, MSL1, PDE8B, TAF5L, ANK2, COLQ, RALGAPA2, CELF2, STK39, NRP2, TCEANC2, CTCF, ZNF783, ADGRA3, RREB1, BAG2, DISC1, GALNT7, HBEGF, SLC39A11, DCP1A, VPS26B, MED14,
PNISR, NRBF2, ACVR1C, KPNB1, RCBTB1, CCN4, SIK1, HNF4G, BRSK1, BAK1, RNF182, ARMC8, RPN1, RCAN2, FBXO10, BEX3, LDLR, SLITRK1, TET1, VASH2, EN2, GNG12, DLL4, TCIM, GLRA2,
NXT2, EDEM3, ZBTB42, ATP6V1A, PTGFRN, HCN4, HAPLN1, RUNX1, GATA2, USP42, BTG2, IPMK, HOXA5, MBTD1, RARA, SMAD9, PDGFRA, SLC24A4, PLXND1, GALNT3, MICU3, STAG1, OPHN1, ADAMTS10, EMCN,
UBE2NL, CDK18, NKTR, UBE2N, C11orf58, FGD6, MIER2, IRF4, NLN, PPP1CC, CSF1, SATB2, BEND3, ITGA2, NR1D2, ZCCHC24, ERG, USF3, RUFY3, GRIK3, PAPSS2, DDAH1, SESN2, VEGFC, RBPMS2,
DTNA, LBH, KMT2C, COLGALT2, E2F7, CDH5, CBFB, SRGAP2, LIFR, BEND7, ST6GALNAC3, SMPD3, VAV3, DROSHA, NIPAL4, KLF3, FAM222A, SMAD5, SOWAHA, FRS3, CCDC28B, COMMD3-BMI1, RXRA, EFNB2, RETREG3,
CLCN5, PRKAA2, TRIM46, EIF5, PLPPR1, POGLUT1, BMI1, FOXP4, YWHAB, SMIM17, SLC22A23, CSRNP1, HNRNPF, PLAA, NEK2, GRIA3, LYSMD3, GPAM, TMX1, UBR5, KCTD4, OTX2, EYA4, RNF139, FBLN5,
EPB41, UNC13C, SOX11, SEMA6A, NFE2L2, ING5, TMEM170B, ARX, THRA, MAN2A1, CCM2, MAPK10, SLCO5A1, ATP5MC3, FBLN2, EML1, RO60, DCUN1D5, RYBP, TGOLN2, ZZZ3, GSPT1, MYH10, DUSP5, FAM13A,
ELFN2, ZFHX3, SLC6A17, NRARP, CLPP, XIAP, CACYBP, PLAG1, PDE3B, KHSRP, AFAP1, TTC39A, MIER3, SRSF1, MFSD2A, OAF, ID3, RNF144A, FOXN4, CPEB4, NKAIN1, SPATA13, EEIG1, RGS1, NGFR,
ALG9, PRKX, B3GNT7, SEC24A, PDE3A, EHD3, GSPT2, GDF6, SHROOM2, BEND4, MEIS2, NTN1, AKIRIN1, CABP1, LRATD2, AGO2, DIDO1, UBE2Q1, PAIP2B, DEPDC1B, TMEM9B, TMEM233, NCOA5, LAPTM4B, RAP1B,
TMSB10, C19orf81, PAPPA, NEURL1B, MDFI, UQCC6, DENND5B, FNBP1, SUB1, NEMP2, GAREM1, STX16, PTCH1, SLC35F4, EEPD1, RNF207, CDYL, TM2D3, FOSB, UBR1, SS18L1, ZBTB34, PNRC2, RGL2, HMGCR,
HOXC6, ADGRG6, PCNX1, ADCY6, ABCB9, SFSWAP, EBF3, APBA2, FOXO1, RBM12B, GRSF1, JMJD1C, XPO1, PRPF19, RNF38, MAP2K7, ICOS, SLC16A1, MN1, LHFPL6, NKX3-1, INO80D, PHLPP2, C2CD2, CREBRF,
PDPK1, CDC42BPB, PDK1, ZFHX4, PPIF, FBXL20, GXYLT1, GNB4, UBE2F, ARF6, ST3GAL6, HIVEP2, POU2F3, ZNF608, GRAMD1C, ITGA5, CALM3, ADGRL2, SLC35F3, CEMIP, CHERP, SEC22A, AIDA, DNAJB9, GPR173,
ARL4C, OSBPL11, ARHGEF26, ZFP36L1, PLPP3, EFNA2, STAC, PDZK1IP1, MAGI3, CD2AP, RNGTT, RELT, MFHAS1, MARCKS, MET, JPH1, PLEKHH2, KLHL29, SAV1, LFNG, NOL4, TRIL, PPARA, DOT1L, NLK,
PPM1H, DLGAP3, LHX8, TMTC2, PKIB, MRPS14, CASC3, HIC1, ATP11C, SMOC2, DMXL2, CNOT1, ASB7, PHF13, ATRN, FAM76B, CSDC2, EGR3, GAB1, SRRM2, ABCA12, FGF14, NEUROD4, TBC1D4, RAB20,
ATF3, RET, LITAF, SH3BGRL2, QKI, GOLGA1, WDR37, ARID2, SELENON, SRGAP3, LSM12, RPN2, HOXC11, RSU1, DCX, TSLIG3A, EPOP, TFAP2B, FZD4, EIF2S2, SCAI, BRPF3, NPTX2, CBLB, ZNF106,
SERP1, VBP1, GSE1, RESF1, SLC35A3, STMN2, NFIA, KRAS, APAF1, KIAA0513, ACLY, ATXN10, PDE10A, INPP5J, NOVA1, MANEAL, RUVBL2, IGLON5, PRMT8, TAOK1, FRMD6, SYNJ1, ZBTB10, CCDC120, WBP1L,
MAGI2, BCAN, CHST1, NCOA1, VAV2, DYNLL2, AMMECR1L, PLEKHH1, GFOD1, SGPP1, ENPEP, SLC6A6, RC3H1, ZNF579, SOCS6, ADD3, MAPT, AEBP2, EHF, TRERF1, SGMS1, ANK1, SP6, GRIN2D, WNT3A,
CAPN7, SSX2IP, TSPYL5, WDR7, H3-3B, GREM1, LPL, ZFP36L2, SHB, ARRDC4, TSC22D2, ADAMTSL1, DIPK1A, CAPN15, PRRG1, JAZF1, STIMATE, C1GALT1, ATP10B, ABHD5, HOXB3, AMD1, PDE7B, MARCHF1, IER3,
INSM2, RIT1, KLF12, LYPD3, TLNRD1, B4GALNT4, NUP153, HMGCS1, MAP3K12, MAPK14, STRBP, NCBP3, NAPG, ANKRD17, TBR1, REPS2, RAB14, SUZ12, ALDH4A1, HDX, ZBTB18, ARF3, CDK8, CCNT2, F3,
GTF2I, FRYL, NFKBID, TEAD1, AP2B1, SPATA2, SLC24A2, BLTP3A, CALD1, POGLUT3, CACNB2, CYP1B1, IRS1, ADAMTS6, YES1, SZRD1, CDS2, ANKS1A, VPS37A, PPP6R3, NFX1, AGFG1, RNF8, UNC80, MAN2A2,
COL11A2, ZNF385A, NHS, ZFP36, OSBPL10, CA12, CNTNAP2, BBC3, MTMR4, MYT1, PAN3, BTG1, NPTXR, CHKA, MATN1, ROR1, NAP1L3, NPAS3, MMP13, KAT2B, CHD7, SOX7, MBD2, UQCC1, SEPTIN11,
PLEKHA2, CHST2, CHRM1, JMY, A1CF, HYOU1, GK, WWC1, GPD1L, WNK1, USP45, CCNA2, TRIM2, LIMK2, SLC38A4, DNAAF9, C6orf120, PIGZ, ANKIB1, PDXK, ADGRD1, NRIP2, IL10, SNN, PISD,
AK4, NCAM1, PLS1, AMPD2, RASSF3, SENP1, BCL7A, MSN, ATPAF1, BAZ2B, MIGA2, CCDC71, TRABD2B, MAPKAPK3, SERINC3, NAP1L5, ELMOD1, LEP, ZFAND3, TMEM123, CSNK1D, PPP3R1, PATZ1, ADD1, PDK3,
SARM1, KIAA0319L, FAM222B, STK10, CBFA2T3, RALGPS1, ZNF280C, HIVEP3, STIM2, ELL2, CDK14, SH3RF1, N4BP1, AGPS, KLF8, CAVIN2, ZKSCAN2, CDC14B, SLC25A25, CDK5R1, CCNYL1, NECAP1, SYDE1, CREBL2, SLC6A4,
ENPP1, PAK6, EID1, TNPO3, VCF1, TRIM71, FNDC3A, HYCC2, COA7, TMEM248, TOX, BCORL1, CERS6, ONECUT2, AGPAT3, GALNT1, SLC49A4, MOSMO, SNAI1, OLFM3, MITF, CDH6, EDAR, USP46, CSNK1G1,
KLHDC3, SMAD2, ECE2, SLC27A4, DCAF12, ERC2, SLC20A1, PLEKHJ1, SPIDR, ZNF329, PLPPR5, CACNG2, NFASC, FNDC4, PHC2, AGRN, SURF4, STX5, NR2C2, CABLES2, BMPR1A, MAP3K14, CHIC1, APC, USP31,
NRAS, RASAL2, KDM4B, LSAMP, KIF3A, ACE, COL5A1, TMEM121B, PXN, TBC1D8B, NEO1, PRKCH, YPEL3, NSD2, SOS1, NRCAM, HOOK3, FBXO33, GSK3B, GPD1, STK32B, ANK3, SLC10A7, STX6, SUSD6,
UBE2K, UBE2W, PRTG, RAP2B, PRKCD, PLEKHA6, RLIM, CEP85L, CBX5, KLHL4, SLC5A3, NRXN1, EFNA3, TENT4A, PIK3CD, SEMA3B, BCLAF1, AGGF1, KPNA3, PURA, TICAM2, IKZF2, ADAMTSL3, MEF2C, VANGL2,
NCALD, SLC9A4, CPEB3, CTDSP2, G6PC3, AAK1, SLC12A2, ATP2B1, SEMA4F, CYTH1, CDIP1, ALDH1L2, CCNY, EPHB2, PPFIA2, SOX8, AICDA, KCNN3, AMOTL2, NUP210, SV2A, MOSPD3, RMND5A, EPB41L1, TMEM33,
KBTBD8, SHE, ADAMTS5, RBBP4, PRRC2C, CD28, SPTY2D1, TMED5, RPS6KB1, AMOTL1, ARHGEF6, RASGRF1, LONRF2, MED13, TNPO1, AK2, MAPK8IP3, PRDM16, TMEM25, LOX, MAGT1, TBKBP1, KCNA7, SBK1, ENC1,
SMCR8, ANKRD12, SEMA6D, TBP, LZTS3, SCAMP3, NAV2, VAPB, KMT5B, NAA15, PPME1, NF1, MNT, PPP4C, SAMD10, GIPC1, THRB, FBXO46, DVL2, EIF5A2, FZD7, PTPN9, IFITM10, LARP4, TGFBR3,
RAB11FIP1, BHLHE41, STX1A, IKZF1, NEBL, GABRB3, RNF111, NCS1, DIRAS1, SMCHD1, DCC, CMTM4, LASP1, ERI3, CNR1, BLOC1S5, RUNDC3A, DYRK1A, GJA5, PTPRO, CCDC92, SHISAL1, BRWD3, ECE1, SIPA1L3,
URGCP, GPD2, RASSF5, GZF1, KRR1, NCOA3, MOB1B, WASHC4, MED12L, SLC39A13, MDM4, SLC25A44, KLHL31, RAB11FIP2, CPD, AMPD3, FGF1, UBASH3B, RBM12, RBBP5, RAB3D, EDNRA, SNX18, DGKE, SP7,
GNA13, RORA, PEAK1, ZNF827, FAM81A, ZBTB44, ELOA, ASIC1, PRR14L, SEC62, ZNF148, HIPK2, RIMS3, CDC25B, TMEM268, MAP1B, FLRT2, KIF21B, KBTBD11, NEXMIF, PRR3, OPN5, LPIN2, LPIN1, TIA1,
DCAF17, TMEM266, MYCBP, PKNOX2, ZRANB1, DENND11, VANGL1, PEG10, SMAD4, ELMO1, ZNF516, ZBTB39, E2F6, KPNA6, HUNK, TET3, HYCC1, CIT, ARHGAP32, STK40, SERTAD2, SOCS4, GATAD2A, CDC27, PCGF3,
TGFBR1, ADCY3, ARB2A, ATRX, LDLRAD4, TNRC6B, MEGF9, PPM1E, ZNF609, ANTXR2, TARDBP, CA7, PRICKLE2, PTPRJ, WIPF2, ZC3H12B, NFAT5, CRTC1, ITPKC, NXF1, TMEM87B, GFPT1, TRIM13, HTT, LRP6,
IGF1, CXADR, CDR2L, FOXO3, LCOR, SERBP1, SORBS1, ADAM19, CAMK2D, RUNX1T1, HIC2, LPGAT1, CDK6, MYOCD, SLC1A2, SHANK3, NSD1, AFF3, ACVR2B, SCN3B, ORC4, ST3GAL2, FOXN3, HMGB3, ARPP19,
WDTC1, ARID1B, PGM2L1, BCL11A, YPEL2, OTULIN, PDP2, NAA50, LIN7C, DCAF7, UBFD1, FBXO32, PLAGL2, FBRSL1, BAHD1, DTX4, SYT2, CALU, KCMF1, RIMS4, SP1, PGAP1, NAV1, SAMD4A, FAM120C,
STRN, PPARGC1B, NFIB, MMP16, TRAF3, C1orf21, C11orf87, PITPNM2, PTPRT, METTL8, UBN2, SYT1, DCP2, RUBCN, SREK1IP1, PHF24, ENAH, DPY19L3, MVB12B, LIF, KIAA1549, ACVR2A, DNAJC3, MDGA1, CCDC85C
